Set: pulp
Species: Homo sapiens
Database: Harmonizome dataset TISSUES Text-mining Tissue Protein Expression Evidence Scores
Description: The soft, succulent part of a fruit usually composed of mesocarp. (BRENDA Tissue and Enzyme Source Ontology, BTO_0001142)
Set type: tissue
Association: protein-tissue associations from automated text-mining of biomedical literature
Measurement: association by text-mining

Genes (429):
DSPP, CTSC, ALPL, ALPP, ALPG, TAC1, MANBA, CALCA, PPAN, THEM4, IBSP, MCAM, BGLAP, AMELY, MEPE, AMELX, SPP1, MMP20, NES, SPARC, BMP2, OMD, DMP1, NPS, P2RX3,
BMP7, ACP3, RUNX2, KNG1, GJB6, EDA, TGFB1, NME2P1, MGAM, FN1, TBC1D19, MMD, CD68, CD4, SP7, IL1A, CAT, HNF4A, TRPV1, NGF, ALB, FOS, SLC16A8, NPY, ACSL1,
VIT, NDUFAB1, COL1A1, KRI1, XYLB, IL1B, CD34, HBA2, HEXA, SOD2, ITGAD, TNF, CLMP, ZFTRAF1, BMP4, THY1, TRDN, HBA1, NGFR, DLX3, LOX, MACF1, PSMB1, GDF11, BGN,
GLA, ARAF, CD5, MATN4, TNC, ACO1, INS, SPIC, PPP1R17, CD44, CXCL8, CSN1S1, SCN10A, VCAN, FDPS, KIR2DL3, MADCAM1, TREML4, FGF2, SHKBP1, TUFT1, CPA6, IL6, CPB1, MMP2,
GIN1, UBAC1, U2SURP, HMOX1, FHOD1, MYH7, AMBN, ITGAM, TLR2, GOT1, KIR2DL1, GOT2, HEBP1, P2RX2, CASP3, CD163, MAX, GULP1, MMP3, PCNA, PLD4, FANCD2, SCN3A, PFN4, TSPO,
GSTA2, GSTA1, NKX2-3, HCST, DCN, COL1A2, CD22, SRM, ECSIT, TLR4, GSTA3, GSTA4, ANKH, CCL21, NOTCH2, KLK15, DLL1, MAPK13, PFN2, LY75, FRY, RNASE2CP, MATN2, PFN1, RPL18,
NEIL1, CA9, SCN8A, TIA1, ABCG5, EVA1A, PKDCC, PHEX, LRCH4, DNAJC10, ALK, DNTT, PTGS2, CYP2B6, FGF1, CHODL, SIRPA, MMP1, VOPP1, INF2, COG2, IGF1, ALG3, DECR1, HSD11B2,
CXCL13, HIBCH, NANOG, CXCL12, LYZ, CD300LG, MMP9, GPX1, SWAP70, IGHV4-34, TRPA1, NOTCH2NLA, SLC35B4, MMP25, HAND1, GPX5, BRIX1, GPX4, CACNA2D1, CD79A, GPAM, PSMD11, VCAM1, LAYN, PTPRC,
SLC50A1, ENPP1, GABRB1, PKM, TNFRSF11B, P2RX1, GDNF, ACVR1B, TEAD2, PKLR, GFER, TSPAN7, B3GAT1, CDIPT, CXCL10, POMC, GPC2, BCL6, FAM20A, CCR7, LIPF, ADH6, SMPD1, TACR1, CES2,
DGAT1, JUN, TP53, NRP2, GALP, MFNG, ACAA2, KLK4, SHF, TIMP1, ITGAL, AATF, CD47, NOG, TGFBR2, GSR, ENAM, PAICS, ENO2, CGA, ARHGEF16, MPO, PATE1, MUL1, FA2H,
SCD, EPGN, CCL2, NCAM1, CASP9, ACO2, CASP8, HPX, ARSI, VEGFA, PGF, ABO, FTL, TRPM3, PARP15, SST, PALLD, SPTA1, NEIL2, FTH1, ESD, GRK6, CSNK2B, CD86, PMM1,
OR10K2, CDKN2A, ICAM1, EIF2AK3, MMP8, CSNK1D, HSPA4, TRPV3, ITGB1BP1, ADH7, HADHB, ESAM, CES3, FUT4, VEGFB, MGP, VEZF1, FES, CXCL1, TMEM131, MAPK8, BCS1L, CNTNAP1, CD19, NOTCH1,
F8, ITM2B, PRKAR1A, NSUN2, SHH, TNKS2, LTBR, ATE1, PVALB, TRPM5, BAX, TGFBR1, ACACB, NTF3, CHIA, KDM2B, DGAT2, GIPC1, TNFSF11, MAN2C1, ACAA1, FLAD1, CCND1, TRAC, ACHE,
MCAT, USP9X, MAT2A, NOD2, GAL, BDNF, KNTC1, FCMR, OLR1, CHRM3, CYB5A, MTSS1, BAD, MOGS, IARS1, MIOX, ALAS2, MCM8, KLF3, PTH, ZNF148, ME2, ADH4, UBE2K, PPARG,
CTNNBIP1, ACTA1, OGG1, SCARB2, NTF4, FGF23, ME1, MYB, SMAD2, IL4, AHR, MAT1A, LEP, OAF, REG1B, SRCIN1, MC1R, ODC1, FAT2, H2AC14, H2AC7, WNT10A, H2AC12, H2AJ, SMARCA4,
MACROH2A2, H2AC17, H2AB1, H2AZ2, H2AB2, H2AC11, H2AC4, H2AC8, PPP6C, UGP2, ACACA, PPP5C, PPP3CC, ADH1B, PPP2CB, MACROH2A1, ME3, PPEF1, PPP1CB, PCSK7, PPP3CB, SKAP2, PPP1CC, DEFB1, PPP3CA,
PTBP1, CILK1, PTMS, PPP4C, PPP1CA, AOX1, PPP2CA, EEF1A1P6, PCK2, HNRNPDL, FASN, NRTN, PCK1, HNRNPC, XDH, TCHH, RPIA, HLA-DMA, EEF1A1, ATP12A, ATP4A, MTR, SORD, IDH2, GNAS,
SERPINA4, IDH1, LRP5, PRRC2A
